# combined pituitary hormone deficiency 3

Organism: Homo sapiens
Source: Alliance of Genome Resources disease annotations
Evidence codes: IAGP association of genotype and phenotype

A combined pituitary hormone deficiency that has material basis in homozygous mutation in the LHX3 gene on chromosome 9q34.

Associated genes (1):
- LHX3 (LIM homeobox 3): implicated, IAGP

Identifier: DOID:0061021
Synonyms: COMBINED PITUITARY HORMONE DEFICIENCY TYPE 3; combined pituitary hormone deficiency with rigid cervical spine; CPHD3; NON-ACQUIRED COMBINED PITUITARY HORMONE DEFICIENCY; Non-acquired combined pituitary hormone deficiency-deafness-rigid cervical spine syndrome; NON-ACQUIRED COMBINED PITUITARY HORMONE DEFICIENCY WITH SPINE ABNORMALITIES
Parent terms: is a autosomal recessive disease; is a sensorineural hearing loss; is a combined pituitary hormone deficiency
